Organism: Mus musculus
Source: MSigDB 2026.2.Mm, Mammalian Phenotype Ontology

Members (24):
Atp1a3 Cdh2 Fzd3 Dhrs3 Dnm1l Atp13a5 Cds2 Glt8d1 Tmem108 Tmem198b Icam5 Pomk Setd1a Slc6a1 Dvl1 Nrg3 Sp4 Chst14 Arhgef9 Tyrobp Slc6a9 Cmah Ap3d1 Ccdc88a

Set: MP_ABNORMAL_SENSORIMOTOR_GATING
malfunction of the process by which inhibitory neural pathways filter multiple stimuli and allow attention to be focused on one stimulus; usually measured by pre-pulse inhibition (PPI)
Exact source: MP:0002634
